Phenotype: liver failure
Species: Mus musculus
Database: Mouse Genome Informatics, Mammalian Phenotype annotations of single-gene genotypes
Description: cessation of function of this bile-secreting exocrine gland, which is important for detoxification; for fat, carbohydrate, and protein metabolism; and for glycogen storage
Identifier: MP:0003326
Synonyms: hepatic failure
Parent terms: is a abnormal liver physiology

Genes whose perturbation gives this phenotype (8):
- Relb (Relb proto-oncogene, NFKB subunit): Relb<shep>/Relb<shep>
- Hmox1 (heme oxygenase 1): Hmox1<tm1Mlee>/Hmox1<tm1Mlee> PMID:19706490
- Unc93b1 (unc-93 homolog B1, TLR signaling regulator): Unc93b1<tm1.1Kmiy>/Unc93b1<tm1.1Kmiy> PMID:21683627
- Ccr5 (C-C motif chemokine receptor 5): Ccr5<tm1Kuz>/Ccr5<tm1Kuz> PMID:15944310
- Fah (fumarylacetoacetate hydrolase): Fah<tm1Mgo>/Fah<tm1Mgo> PMID:14767996
- Faim (Fas apoptotic inhibitory molecule): Faim<tm1Kplm>/Faim<tm1Kplm> PMID:19300454
- Cebpa (CCAAT/enhancer binding protein alpha): Cebpa<tm8.1Nerl>/Cebpa<tm8.1Nerl> PMID:18394553
- Il6 (interleukin 6): Il6<tm1Poli>/Il6<tm1Poli> PMID:8910279
